Tumor-initiating cell, Liver, Hepatocellular Cancer
Homo sapiens, CellMarker 2.0

Papers: NRF2/SHH signaling cascade promotes tumor-initiating cell lineage and drug resistance in hepatocellular carcinoma. Cancer letters 2020 (PMID 32061952)
Tissue: Liver
Condition: Hepatocellular Cancer

Marker genes (2):
- CD47 (CD47 molecule): experiment (PMID 32061952)
- CD24 (CD24 molecule): experiment (PMID 32061952)
